Disease: polyneuropathy due to drug
Species: Homo sapiens
Database: Rat Genome Database disease ontology annotations
Identifier: DOID:14184
Parent terms: is a inflammatory and toxic neuropathy
Evidence codes: IAGP association of genotype and phenotype

Genes annotated directly (2):
- ERCC4 (ERCC excision repair 4, endonuclease catalytic subunit): treatment, IAGP PMID:35135151
- ERCC6 (ERCC excision repair 6, chromatin remodeling factor): treatment, IAGP PMID:35135151
